Organism: Mus musculus
Source: MSigDB 2026.2.Mm, Mammalian Phenotype Ontology

Members (26):
- Cpa3 (carboxypeptidase A3, mast cell)
- Fbn1 (fibrillin 1)
- Itgb7 (integrin beta 7)
- Adtrp (androgen dependent TFPI regulating protein)
- Gab2 (growth factor receptor bound protein 2-associated protein 2)
- Kitl (kit ligand)
- Nfatc2ip (nuclear factor of activated T cells, cytoplasmic, calcineurin dependent 2 interacting protein)
- C3 (complement component 3)
- Ccr1 (C-C motif chemokine receptor 1)
- Mitf (melanogenesis associated transcription factor)
- Lyn (Lyn proto-oncogene, Src family tyrosine kinase)
- Dsg3 (desmoglein 3)
- Agr2 (anterior gradient 2)
- Enpp3 (ectonucleotide pyrophosphatase/phosphodiesterase 3)
- Kit (Kit proto-oncogene receptor tyrosine kinase)
- Map3k14 (mitogen-activated protein kinase kinase kinase 14)
- Sharpin (SHANK-associated RH domain interacting protein)
- Sele (selectin, endothelial cell)
- Cd44 (CD44 antigen)
- Spred1 (sprouty protein with EVH-1 domain 1, related sequence)
- Stat5a (signal transducer and activator of transcription 5A)
- Rabgef1 (RAB guanine nucleotide exchange factor (GEF) 1)
- Selp (selectin, platelet)
- Srgn (serglycin)
- Hdc (histidine decarboxylase)
- Ndst2 (N-deacetylase/N-sulfotransferase (heparan glucosaminyl) 2)

Set: MP_ABNORMAL_MAST_CELL_NUMBER
an anomaly in the number of the cells that are found in almost all tissues, containing numerous basophilic granules and capable of releasing large amounts of histamine and heparin upon activation
Exact source: MP:0020203
